Organism: Mus musculus
Source: Enrichr library MGI Mammalian Phenotype Level 4 2024
Set type: genes associated with a phenotype
Resource: http://www.informatics.jax.org/

Genes (75):
- Agap1 (ArfGAP with GTPase domain, ankyrin repeat and PH domain 1)
- Ap2a2 (adaptor-related protein complex 2, alpha 2 subunit)
- Atp2b2 (ATPase, Ca++ transporting, plasma membrane 2)
- Atp6v0a4 (ATPase, H+ transporting, lysosomal V0 subunit A4)
- Bin2 (bridging integrator 2)
- Cacna1d (calcium channel, voltage-dependent, L type, alpha 1D subunit)
- Camsap3 (calmodulin regulated spectrin-associated protein family, member 3)
- Casp3 (caspase 3)
- Cdh23 (cadherin related 23 (otocadherin))
- Cep250 (centrosomal protein 250)
- Csnk1g3 (casein kinase 1, gamma 3)
- Duoxa2 (dual oxidase maturation factor 2)
- Eml1 (echinoderm microtubule associated protein like 1)
- Emx2 (empty spiracles homeobox 2)
- Espn (espin)
- Fads3 (fatty acid desaturase 3)
- Fbxo11 (F-box protein 11)
- Fbxo33 (F-box protein 33)
- Fgf3 (fibroblast growth factor 3)
- Foxi1 (forkhead box I1)
- Gdap2 (ganglioside-induced differentiation-associated-protein 2)
- Gfi1 (growth factor independent 1 transcription repressor)
- Gjb6 (gap junction protein, beta 6)
- Gpr152 (G protein-coupled receptor 152)
- Gpsm2 (G-protein signalling modulator 2 (AGS3-like, C. elegans))
- Ildr1 (immunoglobulin-like domain containing receptor 1)
- Isl1 (ISL1 transcription factor, LIM/homeodomain)
- Kcne1 (potassium voltage-gated channel, Isk-related subfamily, member 1)
- Kcnj10 (potassium inwardly-rectifying channel, subfamily J, member 10)
- Kcnq1 (potassium voltage-gated channel, subfamily Q, member 1)
- Kdm5b (lysine demethylase 5B)
- Kl (klotho)
- Ldhb (lactate dehydrogenase B)
- Lmx1a (LIM homeobox transcription factor 1 alpha)
- Lrba (LPS-responsive beige-like anchor)
- Marveld2 (MARVEL (membrane-associating) domain containing 2)
- Mau2 (MAU2 sister chromatid cohesion factor)
- Mcph1 (microcephaly, primary autosomal recessive 1)
- Minar2 (membrane integral NOTCH2 associated receptor 2)
- Mir96 (microRNA 96)
- Mitf (melanogenesis associated transcription factor)
- Mkks (McKusick-Kaufman syndrome)
- Mms22l (MMS22-like, DNA repair protein)
- Msl1 (male specific lethal 1)
- Myo15a (myosin XVA)
- Myo6 (myosin VI)
- Myo7a (myosin VIIA)
- Ocm (oncomodulin)
- Otof (otoferlin)
- Otog (otogelin)
- Pop4 (processing of precursor 4, ribonuclease P/MRP family, (S. cerevisiae))
- Pou4f3 (POU domain, class 4, transcription factor 3)
- Prkab1 (protein kinase, AMP-activated, beta 1 non-catalytic subunit)
- Ptprq (protein tyrosine phosphatase receptor type Q)
- Pycr2 (pyrroline-5-carboxylate reductase family, member 2)
- Rasal2 (RAS protein activator like 2)
- Rdx (radixin)
- Rida (reactive intermediate imine deaminase A homolog)
- Rnf10 (ring finger protein 10)
- Sall4 (spalt like transcription factor 4)
- Scn8a (sodium channel, voltage-gated, type VIII, alpha)
- Setd5 (SET domain containing 5)
- Six1 (sine oculis-related homeobox 1)
- Slc12a2 (solute carrier family 12, member 2)
- Slc12a7 (solute carrier family 12, member 7)
- Slc20a2 (solute carrier family 20, member 2)
- Slc25a21 (solute carrier family 25 (mitochondrial oxodicarboxylate carrier), member 21)
- Slc26a4 (solute carrier family 26, member 4)
- Spns2 (SPNS lysolipid transporter 2, sphingosine-1-phosphate)
- Sun1 (Sad1 and UNC84 domain containing 1)
- Tfap2a (transcription factor AP-2, alpha)
- Tram2 (translocating chain-associating membrane protein 2)
- Ush1c (USH1 protein network component harmonin)
- Wbp2 (WW domain binding protein 2)
- Wdr47 (WD repeat domain 47)

Set: Absent Pinna Reflex MP:0006358
